Relations of Homo sapiens PACRGL in MSigDB transcription factor motif sets, through Pathway Commons

PACRGL has its expression controlled by ATF2; ATF3; CREB1; JUN.